SYT2
Homo sapiens, miEAA, miRTarBase mature

microRNAs (55):
hsa-miR-125b-2-3p, hsa-miR-130b-5p, hsa-miR-134-3p, hsa-miR-185-5p, hsa-miR-296-5p, hsa-miR-30a-3p, hsa-miR-30d-3p, hsa-miR-30e-3p, hsa-miR-3187-3p, hsa-miR-329-3p, hsa-miR-362-3p, hsa-miR-3911, hsa-miR-3941, hsa-miR-4277, hsa-miR-4306, hsa-miR-4435, hsa-miR-4455, hsa-miR-4481, hsa-miR-4487, hsa-miR-4644, hsa-miR-4693-3p, hsa-miR-4701-5p, hsa-miR-4745-5p, hsa-miR-4789-3p, hsa-miR-5192,
hsa-miR-545-5p, hsa-miR-548ac, hsa-miR-548ae-3p, hsa-miR-548ah-3p, hsa-miR-548aj-3p, hsa-miR-548am-3p, hsa-miR-548aq-3p, hsa-miR-548bb-3p, hsa-miR-548d-3p, hsa-miR-548h-3p, hsa-miR-548j-3p, hsa-miR-548s, hsa-miR-548x-3p, hsa-miR-548z, hsa-miR-584-3p, hsa-miR-588, hsa-miR-603, hsa-miR-609, hsa-miR-6731-3p, hsa-miR-6748-5p, hsa-miR-6759-5p, hsa-miR-6772-5p, hsa-miR-6793-5p, hsa-miR-6795-3p, hsa-miR-6826-3p,
hsa-miR-6887-3p, hsa-miR-7160-3p, hsa-miR-7847-3p, hsa-miR-8485, hsa-miR-874-5p
